Organism: Homo sapiens
Source: singleCellBase
Tissue: Brain

Markers, PMID 31316211 (3):
SDC1 PRDM1 MZB1

Cell type: Plasma cells, Brain
Papers: Neuronal vulnerability and multilineage diversity in multiple sclerosis
